Organism: Mus musculus
Source: Enrichr library MGI Mammalian Phenotype Level 4 2024
Set type: genes associated with a phenotype
Resource: http://www.informatics.jax.org/

Genes (27):
Ace, Adm2, Casq2, Chd2, Cmya5, Cox15, Egln1, Etv6, Fgf9, Folr1, Foxj1, Hras, Ift172, Lbx1, Lmna, Myh6, Myl7, Ncf1, Nos3, Nub1, Pard3, Plxnd1, Rbm20, RNR2, Sbsn,
Tnnc1, Zfpm2

Gene set: Increased Heart Atrium Size MP:0008725
